Organism: Homo sapiens
Source: Enrichr library Tabula Sapiens
Set type: marker genes of a cell type
Resource: https://tabula-sapiens-portal.ds.czbiohub.org/

Genes (100):
RPL10A, C3, PRB4, MT-CYB, RPLP0, GSN, RPL30, TIMP3, JUN, FTL, RPLP1, RPS9, CLU, RPL3, ADH1B, MMP2, RPS27A, MT-ATP6, RPS28, STATH, PLPP3, GPX3, COL6A2, RPL18, FOS,
RPL8, C1S, RPS15, RPS27, RPS19, RPS2, MT-CO1, RPS18, IGFBP6, RPS11, S100A6, RPL12, CCDC80, FBLN1, SERPINF1, RPS14, PLA2G2A, EIF1, CCN5, RPL41, MT-ND4, MT-ND3, MFAP5, HTN1, RPS24,
HTN3, RPL7A, SPARCL1, RPL35A, RPL21, PRB3, RPL32, RPL39, RPS23, RPS16, RPL9, MT-ND2, IGF1, IGFBP7, MT-CO2, FTH1, MT-CO3, SERPING1, RPL19, COL1A2, MT1E, TXNIP, APOD, IFITM3, CST3,
RPL37, IGFBP5, RPS8, RPL13A, MT-ND1, RPS4X, RPL37A, CILP, MT2A, MGP, GLUL, RPL28, VIM, EEF1A1, RPS6, DCN, RPLP2, RPL18A, RPL29, COL6A3, MT1X, C1R, RPL11, TPT1, RPL34

Gene list: Salivary Gland-adventitial Cell
